Organism: Caenorhabditis elegans
Source: WormBase phenotype annotations

Genes whose perturbation gives this phenotype (3):
- prde-1 (piRNA biogenesis factor prde-1): (allele) WBPaper00045062
- prg-1 (Piwi-like protein 1): (allele) WBPaper00031962
- mut-7 (Exonuclease mut-7): (allele) WBPaper00031962

Phenotype: endogenous transposase levels increased
Animals exhibit an increase in the levels of transposase mRNA, from endogenous transposons, over that measured in control animals.
Identifier: WBPhenotype:0001772
Parent terms: is a transposon silencing variant
